GO term: branched-chain amino acid:sodium symporter activity
Species: Rattus norvegicus
Database: Gene Ontology annotations
Description: Enables the transfer of a solute or solutes from one side of a membrane to the other according to the reaction: branched-chain amino acid(out) + cation(out) = branched-chain amino acid(in) + cation(in).
Identifier: GO:0015657
Parent terms: is a organic acid:sodium symporter activity; is a branched-chain amino acid transmembrane transporter activity
Aspect: molecular function
Evidence codes: IEA electronic annotation; ISO sequence orthology; ISS sequence or structural similarity

Genes annotated directly (2):
- Slc6a14 (solute carrier family 6 member 14): enables, ISO
- Slc6a15 (solute carrier family 6 member 15): enables, ISS; IEA; ISO
